NCIH2030
Homo sapiens, Harmonizome dataset CCLE Cell Line Gene CNV Profiles

disease: adenocarcinoma; non-small cell lung cancer (lung primary) (Cell Line Ontology, CLO_0008041)

Set type: cell line
Association: gene-cell line associations by copy number variation of gene across cell lines
Measurement: copy number variation by microarray

High copy number (846):
GTPBP6, CD99P1, LANCL1, RPE, KANSL1L, CFLAR-AS1, CD99, ALG13, ASMTL-AS1, PPP2R3B, LOXL2, ASMTL, ASMT, CFLAR, MYL1, SLC25A6, HYCC2, NDUFB3, DHRSX, AKAP17A, ACADL, P2RY8, PPP2R5C, LINC00685, SHOX,
CRLF2, GOLGA8B, PLCXD1, MIR3690, CPS1, CASP10, MRPL1, RUNDC3A, ZBED1, LOC100507156, LINC00102, CSF2RA, IL3RA, CPS1-IT1, GRIK2, PRKG1, CCL2, AIFM1, KLHL36, COTL1, CHRDL1, MEAK7, MIR3182, HSBP1, CCL7,
CCL11, CCL8, CCL13, CCL1, SRY, XGY2, ZFY, RPS4Y1, LINC00278, HSDL1, DNAAF1, KCNG4, TAF1C, ADAD2, CCDC7, USP10, PABPC5, GK, ATXN3L, GS1-600G8.3, HSD17B2, CNOT6L, WFDC1, LOC100129617, SDR42E1,
ATP2C2, MLYCD, OSGIN1, MBTPS1, NECAB2, SLC38A8, MAP7D3, CXCL13, TASL, DDX53, TAB3, FTHL17, ARL13A, XKRX, IRS4, HS6ST2, FGF13, MPHOSPH6, MBTPS2, MIR4720, DYNLRB2, GAN, UBE2DNL, KLHL15, POF1B,
ZNF711, CMC2, CENPN, ATMIN, C16orf46, GCSH, BCO1, SPANXD, MAGEC3, MAGEC1, PLCG2, MAF, TRMT2B, SPANXB1, RTL4, ENGASE, GNAO1-AS1, LOC283856, SATL1, APOOL, SPANXC, ACTRT1, C1QL3, SERTM2, MIR3935,
LGALS3BP, CANT1, C1QTNF1-AS1, C1QTNF1, PKD1L2, MIR1233-1, MIR1233-2, CCDC102A, POLR2C, COQ9, DOK4, CCL17, CIAPIN1, CX3CL1, CCL22, ADGRG5, TIMP2, CEP295NL, COL4A5, SLC25A43, INTS6L, PCDH11X, CDH13, KIFC3, MIR320D2,
IL1RAPL1, CPNE2, SLC12A3, HERPUD1, CETP, NLRC5, KATNB1, DRC7, ADGRG3, ADGRG1, LINC01094, ANXA3, SYCE1L, CABCOCO1, USP36, MT1F, MT1B, MT4, MT3, MT1IP, MT1X, MT1H, MT1G, OGFOD1, BBS2,
AMFR, NUDT21, MT2A, MT1M, MT1A, MT1JP, MT1L, MT1E, MT1DP, CMIP, USB1, ZNF319, MMP15, CFAP263, SPMIP8, CFAP20, PSME3IP1, MID1, SETD6, RBMXL3, RBM41, DNAAF6, NUP62CL, IL13RA2, LUZP4,
HTR2C, CNGB1, NDRG4, MIR548AJ2, GOT2, GINS3, SNORA46, SNORA50A, SLC38A7, PTER, MIR4719, TMEM35A, ARL2BP, RSPRY1, ZNF75D, SMIM10L2A, AP1G1, PMFBP1, SNORD71, DHODH, PKD1L3, PHLPP2, SNORA70D, CMTR2, ATXN1L,
IST1, TAT, ZNF821, MARVELD3, CHST4, ZNF19, LINC01012, CES5A, SNTB2, UTP4, GNAO1, CALB2, ZNF23, MIR140, MIR138-2, NUP93, PRSS54, PLLP, CYTH1, WWP2, CSNK2A2, LOC643486, LRCH2, CNOT1, FBXL9P,
TMEM208, CT55, DIAPH2, MIR505, CXorf66, DHX38, ZNF449, HP, HPR, TXNL4B, SPATA2L, VPS4A, TMED6, COG8, PDF, NIP7, NOL3, EXOC3L1, FBXL8, HSF4, MATCAP1, TERF2, CYB5B, TRADD, ELMO3,
E2F4, B3GNT9, MIR328, PHAF1, NOB1, NQO1, SPATA33, CHMP1A, CDK10, APOOP5, ZFHX3, SNORD68, DPEP1, SPG7, NUDT7, ADAMTS18, CPNE7, BMP2K, RPL13, LOC100506172, HCCAT5, CDH8, CYP46A1, MIR1538, PRR32,
NFAT5, ENKD1, GFOD2, C16orf86, DPEP2, ZFP90, DDX28, CTRL, DPEP3, SLC12A4, CDH3, PRPS2, MIR4768, CLEC18A, CES3, CIAO2B, CES4A, CES2, CDH16, RRAD, PDP2, CA7, CT45A6, CHTF8, HAS3,
CDH1, TANGO6, FCSK, CDH11, MAP3K15, ST3GAL2, DDX19A, LOC100506083, DDX19B, AARS1, EXOSC6, TMSB15B, CBFB, EML1, ATP11C, GLG1, ARHGAP11A, PLEKHG4, SLC9A5, FHOD1, PSMD7, GABARAPL2, ADAT1, TMEM170A, CHST6,
TERF2IP, KARS1, CLEC3A, TSNAXIP1, PSKH1, CENPT, NRN1L, EDC4, NUTF2, THAP11, RIPOR1, AGRP, ESRP2, SMPD3, PRMT7, SLC7A6, NFATC3, PLA2G15, SLC7A6OS, CTCF, PARD6A, ACD, CARMIL2, LCAT, PSMB10,
DUS2, NHS, IGSF1, OR13H1, VEGFD, ASB11, PIGA, ASB9, NAE1, CDH5, LINC00920, IL1RAPL2, SLC35G3, CTRB2, ZFP1, RAD51D, FNDC8, NLE1, LDHD, LINC00922, BEAN1, TK2, CT45A5, H2BW2, VPS9D1-AS1,
VPS9D1, WDR59, CFDP1, TGIF2LY, ASIC2, MCF2, VAT1L, TBC1D3H, RFWD3, MLKL, FA2H, HSD11B2, RAD51L3-RFFL, RFFL, RANBP10, URAHP, GAS8-AS1, PRDM7, DBNDD1, BMX, ACE2, CMTM3, CMTM2, SAGE1, MTSS2,
CMTM1, CKLF, CKLF-CMTM1, ZNRF1, CTRB1, VAC14, SLFN5, VAC14-AS1, IL34, TERB1, CT45A2, UNC45B, SLFN12, TMEM132E, SLFN13, ANKRD11, SNORD111B, COG4, SNORD111, BCAR1, SMG1P7, ZNF830, CCT6B, OR11H2, TLR8,
TLR8-AS1, SPIRE2, ZNF276, CFAP126, MPZ, SDHC, KCTD19, ZDHHC1, TPPP3, MRM1, DHRS11, PIGW, GPM6B, ATP6V0D1, LIG3, AFG3L1P, ADAMTS4, NIT1, USP21, UFC1, DEDD, PPOX, PFDN2, B4GALT3, KLHDC9,
TMEM132E-DT, TOMM40L, MIR5187, APOA2, FCER1G, NR1I3, NDUFS2, SLFN11, GMDS, EOLA2, NKAP, FIRRE, MON1B, F11R, ITLN2, NECTIN4, ARHGAP30, TSTD1, USF1, SLFN12L, DYNC1LI2, PEX12, SLFN14, SNORD7, CMTM4,
H2BW1, CT45A3, FANCA, ZNHIT3, LRRC36, OR4K1, OR4K5, SF3B3, OR4M1, OR4Q3, OR4K2, OR4N2, MYO19, CENPBD1P, MIR548W, PCP4L1, MAGEA11, DRC4, CT45A1, SCML2, MC1R, TCF25, IRX3, LHX1, TUBB3,
CNTNAP4, MIR1972-1, MIR1972-2, TMEM185A, EOLA1, ADGRG2, PPEF1, PHKA2-AS1, PHKA2, TMEM236, AKAP14, DEF8, IRX6, MMP2, LPCAT2, CAPNS2, GGNBP2, MIR3680-1, MIR3680-2, PDXDC2P-NPIPB14P, CASC16, LOC643802, AKTIP, CRNDE, IRX5,
MAGEA8, TMEM231, GAS2L2, MMP28, PGBDF, RASL10B, AP2B1, PTCHD1-AS, CCL23, USP17L3, MAP1LC3B, C16orf95, RPGRIP1L, FBXO31, SLC6A2, CES1P2, CHST5, TOX3, CIBAR2, LOC400548, LINC00311, LOC727710, MIR5093, BANP, FRMPD4,
LYZL6, RDM1, CCL5, TAF15, CCL16, CCL14, CCL15, CCL15-CCL14, CCL18, KLHDC4, JPH3, SLC7A5, CA5A, C17orf78, CCL3, RAB3C, FTO, MIR5189, ZFPM1, MIR2909, AATF, ZDHHC7, KIAA0513, MVD, IL17C,
CYBA, AFF2, CCL4, HEATR9, ZCCHC14, ZNF469, USP17L8, CRISPLD2, DUSP14, COX4I1, MIR1910, CLMB, GINS2, FOXF1, PIR, PIR-FIGF, FENDRR, GSE1, TADA2A, KCNH4, HCRT, GHDC, RNF166, SNAI3, SNAI3-AS1,
PABPN1L, TRAPPC2L, MIR4722, ACACA, CTU2, FLJ30679, MTHFSD, FOXC2, FOXL1, CDT1, APRT, GALNS, CHD9, SALL1, SHCBP1, EMC8, SYNRG, PIEZO1, TMLHE, LOC146513, LINC00917, BRCC3, MTCP1, FUNDC2, CMC4,
CYLD, NOD2, KAT2A, HSPB9, RAB5C, DHX58, CNEP1R1, HEATR3, SNX20, NKIRAS2, PLEKHH3, CCR10, TUBG2, MIR4741, TXLNG, TUBG1, DDX52, CBLN1, GJD3, C16orf78, LINC00919, LINC02911, MIR5010, LOC400558, LINC00304,
ACSF3, CBFA2T3, CTAG2, HSD17B1, NETO2, SMIM9, F8, NAGLU, CNP, DNAJC7, DNAJA2, RAB39B, CLIC2, ZNF385C, NKD1, ATP6V0A1, RBBP8, CNTNAP1, COASY, PSMC3IP, MLX, CDH15, SLC22A31, STAT5B, ZNF778,
MIR664B, DKC1, SNORA36A, SNORA56, GAB3, PASD1, ORC6, MYLK3, VPS35, IRF8, HDIP1, GPT2, N4BP1, TENT4B, SOCS7, STAT5A, CAVIN1, RETREG3, LASP1NB, ABCC12, ZNF423, EMD, FLNA, CDC6, RARA,
STAT3, LRRC37A11P, MPP1, TNS4, TOP2A, LOC440434, GPR179, MRPL45, ODAD4, KLHL11, ABCC11, EZH1, KLHL10, ADCY7, BRD7, MIR4726, MIR4727, SPMAP1, SNORA21, RPL23, LASP1, HNF1B, MIR4734, EPOP, FBXO47,
SYAP1, LOC100131347, ITFG1, CCR7, IGFBP4, LONP2, ACLY, SIAH1, LOC100507577, WIPF2, MSL1, NR1D1, RAPGEFL1, EIF1, NT5C3B, VBP1, PCGF2, CWC25, CISD3, PIP4K2B, PSMB3, MLLT6, LINC00226, OPN1MW, OPN1MW2,
CASC3, MYADML2, FKBP10, P3H4, GAST, FAM66E, KRT17, KRT42P, KRT16, STRA13, NOTUM, ASPSCR1, ARHGAP23, ANKRD26P1, LOC391322, GSTT1, SRCIN1, RBFOX3, MAFG-AS1, SIRT7, PYCR1, MAFG, HAP1, P4HB, ALYREF,
ARHGDIA, NPB, PCYT2, NPTX1, TEX28, OPN1LW, TKTL1, MIR514A1, GSTTP2, JUP, PNMA3, PPP1R27, GCGR, MCRIP1, PNMA5, CETN2, MAGEA12, CSAG1, MAGEA6, MAGEA3, ARL5C, ANAPC11, MIR4730, ENDOV, MIS18BP1,
CEP131, NDUFAF8, TEPSIN, ZC3H18, CLEC18B, RPL10L, SNORD127, FKBP3, SLC25A10, MRPL12, FANCM, DORIP1, NSDHL, PRPF39, MIR3186, BAIAP2, KLHL28, THRA, TMEM105, LINC00482, LOC100294362

Low copy number (822):
TOM1L1, VWA5B2, MIR1224, ALG3, GUCY1A2, ECE2, SDHAP1, GPS1, RAC3, DUS1L, DCXR, LRRC45, REV3L, SRPX, PADI2, DYNC2I1, LOC389906, PRKX, VCX3B, TEX19, UTS2R, CD7, SECTM1, SLC16A3, CSNK1D,
MIR4770, RFNG, PDE4D, SMCO4, KRTAP2-3, KRTAP2-2, PHF12, DHRS13, FLOT2, MXRA5, GIT1, ABHD15, TP53I13, CORO6, FASN, OGFOD3, FAM9A, FAM9B, KRTAP2-4, PIP5K1B, MYO18A, PIPOX, CRYBA1, LINC01546, ANKRD13B,
MATN4, EFCAB5, FOXK2, LOC100288814, ARSD, ARSH, ARSL, OBI1-AS1, SEZ6, MIR651, CCDC57, NUFIP2, NARF, FN3KRP, FN3K, RAB40B, SMARCA4, VCX2, KLK15, MIR4523, WDR45B, ZNF750, CYBC1, HEXD, WWC3,
OSBPL10, ANOS1, PMPCA, ENTR1, SEC16A, C9orf163, INPP5E, GPR143, OBP2A, LCN1, LCN9, SOHLH1, LINC01502, PAEP, TMEM250, GYG2, METRNL, UBAC1, TBCD, NLGN4X, NBPF15, XKR9, FCN2, MIR3689B, MIR3689A,
MIR3689F, FCN1, MIR3689D2, MIR3689C, MIR3689E, MIR3689D1, BRD3OS, GLT6D1, SSH2, KCNT1, CAMSAP1, CLIC3, LCNL1, C8G, LCN12, PAXX, DPP7, PTGDS, LCN8, LCN15, LOC100128593, SNORA17A, SNHG7, DIPK1B, LCN6,
LCN10, SNORA17B, CCDC183, CCDC183-AS1, TMEM141, TAOK1, MYMK, FAM163B, LOC401557, GTF3C4, TTF1, SURF6, STKLD1, SURF2, SLC2A6, SNORD36C, SURF4, RPL7A, ADAMTS13, MED22, SURF1, SNORD24, SNORD36A, SNORD36B, REXO4,
CACFD1, OBP2B, GBGT1, XG, C1QTNF3-AMACR, AGPAT2, EGFL7, MIR126, ZMYND19, MIR4674, RNU6ATAC, DPH7, FBXW5, MIR3621, LRRC26, PHPT1, EDF1, MIR4479, MAMDC4, RABL6, MIR4292, AJM1, GRIN1, NPDC1, ABCA2,
MAN1B1, MAN1B1-DT, SAPCD2, FUT7, UAP1L1, LINC02908, ENTPD2, TRAF2, ARSF, SNORD62A, SNORD62B, PRRC2B, PGR, PLPP7, UCK1, SLC34A3, SSNA1, TUBB4B, STPG3-AS1, TMEM203, STPG3, RNF208, ANAPC2, TPRN, CYSRT1,
NDOR1, CIMIP2A, RNF224, NRARP, NELFB, NALCN, PPP1R26-AS1, POMT1, MIR602, EHMT1, DDX31, BARHL1, MED27, RALGDS, ARRDC1, ARRDC1-AS1, QRFP, OLFM1, MIR4669, MRPL41, NACC2, ENTPD8, NSMF, NOXA1, ADAMTSL2,
DBH, FAM78A, AIF1L, PPP1R26, OR1L8, OR1N1, OR1J4, OR1N2, OR1J2, OR1J1, OR1L4, OR1L3, OR1L1, CFAP77, SPACA9, SETX, GTF3C5, CELP, LHX2, CRB2, MIR601, ODF2, CERCAM, SLC25A25-AS1, PTGES2,
PTGES2-DT, BBLN, SLC27A4, TRUB2, COQ4, MIR219B, GOLGA2, URM1, MIR219A2, SWI5, GAPVD1, MIR600HG, MIR600, STRBP, GPR21, WDR5, RXRA, SARDH, VCX, ZBTB6, ZBTB26, NDUFA8, MORN5, PIERCE1, SNORD90,
PTGS1, MRPS2, LHX6, MRRF, RBM18, OR1K1, OR5C1, OR1Q1, OR1L6, OR1B1, QTGAL, NTNG2, PNPLA7, GFI1B, BRD3, TSC1, GLE1, FIBCD1, SLC25A25, NAIF1, HSPA5, RABEPK, CIZ1, MIR199B, MIR3154,
RPL35, WDR38, GOLGA1, ARPC5L, PIP5KL1, DPM2, EEIG1, ADGRD2, NR5A1, ST6GALNAC4, ST6GALNAC6, CARD9, DNLZ, ZER1, WBP11P1, CABYR, C9orf78, LOC100129034, NRON, NUP214, PDCL, RC3H2, OLFML2A, AK8, FOXD4L3,
ZNG1E, ZBTB43, CDK9, MIR3960, MIR2861, FPGS, CFAP157, PTRH1, STXBP1, MIR3911, TOR2A, SH2D3C, TTC16, TTC39C, ABO, KLHL14, CEL, ZBTB34, DNM1, MIR181B2, MIR181A2, MIR4672, AK1, MIR181A2HG, ANGPTL2,
DKFZP434A062, GPSM1, ZDHHC12, LOC100506100, PKN3, SH3GLB2, DOLK, ENDOG, SPOUT1, PHYHD1, TBC1D13, LRRC8A, MEGF9, CDK5RAP2, MIR320C2, ASB6, NTMT1, PTGES, TOR1B, TOR1A, CLCN4, SNAPC4, LINC02907, MIR4478, FRAS1,
MAPKAP1, NEK6, MIR4673, GGTA1P, SNORA65, ZNF79, RPL12, ENG, RAPGEF1, LAMA3, EXOSC2, CPNE4, LCN2, DYNC2I2, SPTAN1, SCAI, CST7, RABGAP1, LINC00963, LINC02913, C9orf50, SET, IER5L, KYAT1, NUP188,
LOC100288842, PSMD5, AMBP, KIF12, GGTLC1, GPR107, PBX3, PSMB7, NCS1, NOL4, ATP6V1G1, TMEM268, MIR455, IMPACT, HRH4, LOC100272217, SLC2A8, OSBPL1A, CST2, NIBAN2, LRRC37A5P, GNG10, UGCG, MIR4668, SUSD1,
SHOC1, LRSAM1, PRDM12, CRAT, PPP6C, NR6A1, MIGA2, DOLPP1, FBXW2, CUTALP, PRRX2, SLC46A2, KLF4, FLJ33581, LHX3, SS18, PSMA8, POLE3, HDHD3, ALAD, ASS1, BSPRY, ASXL3, C9orf43, GARNL3,
OR13C4, OR13F1, PHF19, MGAT4C, CST1, PTPA, OR13D1, LOC286367, OR13C9, RALGPS1, C5, LINC00474, TNFSF15, BRINP1, TNFSF8, RAD23B, RNF20, PPP3R2, MCF2L, SLC31A2, FKBP15, PRPF4, RNF183, CDC26, RGS3,
WDR31, OR13C3, OR13C8, TRAF1, LOC100505478, TTLL11, MVB12B, TOR4A, OR2K2, QSOX2, MIR147A, MIR570, FUBP3, GSN, TRIM32, SNORA70C, TLR4, AQP4, NIPSNAP3B, NIPSNAP3A, CNTRL, PCAT18, TANC1, SMC2, PGAP4,
CST5, MIR32, ACTL7A, ACTL7B, ABITRAM, FRRS1L, TMEM245, SLC31A1, FAM225A, USP20, CCDC178, TXN, TXNDC8, LMX1B, TAL2, STOM, ZFP37, COL5A1, INIP, TMEFF1, CAVIN4, MSANTD3-TMEFF1, GRIN3A, ABL1, RAB14,
ZNF618, SNX30, ALDOB, MRPL50, BAAT, ZNF189, TAF4B, CRIPAK, ELP1, NXT1, WHRN, CSTL1, LOC729950, AKNA, OR4A47, FKTN, FNBP1, MUSK, AQP4-AS1, STX17-AS1, MSANTD3, NKX2-2, TMEM38B, PTPN3, CTNNAL1,
LAMC3, GZF1, NAPB, CD93, LINC00656, CST11, ZNF483, PTGR1, ECPAS, SLC35D2, DAB2IP, TNC, FSD1L, NCBP1, XPA, CCDC180, SLC44A1, MIR2278, MIR27B, MIR24-1, MIR23B, MIR3074, DNAJC25-GNG10, DNAJC25, PAX1,
OR4C3, XRN2, NKX2-4, HSDL2, TEX10, HEMGN, ANP32B, TRMO, FOXE1, ORM1, LOC100132781, CTSV, HABP4, ZNF367, ZNF782, ZNF510, UVSSA, LOC441455, MAEA, PRXL2C, FAM225B, SSTR4, THBD, LOC158434, CTBP1-DT,
HSD17B3, GAS2L1P2, TMOD1, TDRD7, LOC100499484, SUGT1P4-STRA6LP-CCDC180, FANCC, OR4X1, OR4S1, OR4X2, OR4B1, AGBL2, FNBP4, STX17, ZNF132, ALG2, SEC61B, NANS, GALNT12, MIR3192, RBBP9, POLR3F, SEC23B, SMIM26, KCTD1,
MIR4767, ZNF883, CDC14B, TRIM14, LOC284788, LINC00261, ANKS6, B4GALT6, LINC00092, COL27A1, SLC25A52, TSTD2, NR4A3, TRIM49B, CYLC2, TRIM51G, KIZ, LINC01432, RMC1, TGFBR1, ERP44, DENND1A, NPC1, DZANK1, LINC00851,
C1QTNF4, KBTBD4, PTPMT1, NDUFS3, FAM180B, KAT14, PET117, ZNF133, SCP2D1, MTCH2, LOC100270804, LINC00652, MIR302F, PLPPR1, OR13C5, LINC00940, DCP1B, CACNA1C-AS4, PNPLA4, CACNA1C-IT3, TTR, SLC71A3P, OR4C45, ERCC6L2-AS1, LOC158435,
DSC2, DSC1, TRAPPC8, FBP1, FBP2, RNF125, FOLH1, CHGB, RIOK3, NUP160, NAA20, LOC643406, OTOR, SNRPB2, SEL1L2, ESF1, NDUFAF5, PROKR2, TMEM230, PCNA-AS1, PCNA, SYNDIG1, MGME1, OVOL2, SCP2D1-AS1,
RNF138, DSC3, LOC100652770, OR13C2, TBC1D2, LPAR1, ABCA1, FOXA2, BTBD3, TRMT6, TRIM64C, INSM1, CRNKL1, GPCPD1, RIN2, MIRLET7A1, MIRLET7D, MIRLET7F1, SLC71A2, LINC02603, NUTM2F, BARX1, MIR4291, PTBP3, PTPDC1,
ANKRD19P, BICD2, OR4C12, OR4C13, KIAA1958, INVS, SNAP25, ANKEF1, LOC100130264, SNORD17, SNX5, MEP1B, ISM1-AS1, FAM120AOS, LAMP5, MIR3649, ITPR2, FBXL14, FGD3, DSG1, DSG2, LRTM2, NINJ1, LINC01433, ZNF521,
ADRA1D, SNORA84, MIR3651, LINC00475, NOL8, LOC100128361, HAO1, TMX4, CORO2A, BMP2, SLC23A2, PRNP, PRNT, PRND, LOC646813, CRLS1, LRRN4, MCM8, SHLD1, LINC00658, ZNF169, BFSP1, OGN, DSTN, ASPN,
JAG1, MKKS, LOC339593, ISM1, LOC100132077, LINC00942, DSG4, SUSD3, FAM120A2P, ADIPOR2, AOPEP, CHST9, LOC100128076, OMD, TRIP13, IPPK, ZNF343, TGM6, SNRPB, SNORD119, ERCC6L2, C9orf152, SNORD110, SNORD86, NOP56,
SNORA51, MIR1292, SNORD57, SNORD56, XIST, C20orf141, PCED1A, CPXM1, TMEM239, DDRGK1, SLC4A11, TSIX, RLIM, FASTKD5, UBOX5-AS1, UBOX5, AVP, OXT, GNRH2, MRPS26, LOC100507346, RALGAPA2
